Phenotype: High maternal circulating chorionic gonadotropin concentration
Species: Homo sapiens
Database: Human Phenotype Ontology gene annotations
Description: An abnormally high concentration of maternal serum human chorionic gonadotropin as compared to normal values for gestational-age.
Identifier: HP:0011433
Synonyms: High maternal serum chorionic gonadotropin; High maternal serum hCG
Parent terms: is a Abnormal maternal serum screening

Genes with this phenotype in their diseases (1):
- IARS1 (isoleucyl-tRNA synthetase 1): growth retardation, intellectual developmental disorder, hypotonia, and hepatopathy (OMIM:617093, 1/1)
